microRNA set: AADN04001013.1
Species: Gallus gallus
Database: miEAA, miRBase Chromosomes precursor

microRNAs (1):
- gga-mir-7478
